Organism: Homo sapiens
Source: Harmonizome dataset GeneRIF Biological Term Annotations
Set type: biological term
Association: gene-biological term associations from literature-supported statements describing functions of genes
Measurement: association by literature curation

Genes (7):
ABCC2, APEX1, CYP2C19, IGF1, IGF1R, IL23R, UGT1A1

Gene list: reducedfunction
